Phenotype: ventral cephalic tracheal branch
Species: Drosophila melanogaster
Database: FlyBase phenotype annotations (phenotypic class, or the anatomical structure affected)
Description: Embryonic/larval trachea that branches anteriorly from the lateral trunk, just ventral to the lateral cephalic branch. At the end of stage 16 there are typically ten or more branches that target the epidermis and muscles of the head.
Identifier: FBbt:00000400
Synonyms: VC; ventral cervical branch
Parent terms: is a cephalic tracheal branch

Genes whose perturbation gives this phenotype (2):
- dpy (dumpy): dpy<olvR> PMID:12973360
- pio (piopio): pio<2R-16> PMID:12973360
